Organism: Bos taurus
Source: Gene Ontology annotations
Aspect: biological process
Evidence codes: IBA biological aspect of ancestor; IEA electronic annotation; ISS sequence or structural similarity

Genes annotated directly (4):
- FCHO2 (FCH and mu domain containing endocytic adaptor 2): involved in, IBA; IEA
- VAMP2 (vesicle associated membrane protein 2): involved in, ISS
- SYNJ2 (synaptojanin 2): involved in, IBA; IEA
- PACSIN1 (protein kinase C and casein kinase substrate in neurons 1): involved in, IEA; ISS

Genes annotated directly: involved in, IEA (6):
- AP2A2 (adaptor related protein complex 2 subunit alpha 2)
- AP2B1 (adaptor related protein complex 2 subunit beta 1)
- AP3B2 (adaptor related protein complex 3 subunit beta 2)
- AP3M2 (adaptor related protein complex 3 subunit mu 2)
- ITSN1 (intersectin 1)
- SCRIB (scribble planar cell polarity protein)

Genes annotated directly: involved in, IBA (7):
NLGN3, OPHN1, SNCA, SNCB, SNCG, STON1, SYNJ1

Further genes annotated to more specific terms (6):
DNAJC6, DNM1, DNM2, HSPA8, MX1, MX2

GO term: synaptic vesicle endocytosis
A vesicle-mediated transport process, in which the synaptic vesicle membrane constituents are retrieved from the presynaptic membrane on the axon terminal after neurotransmitter secretion by exocytosis. Synaptic vesicle endocytosis can occur via clathrin-dependent and clathrin-independent mechanisms.
Identifier: GO:0048488
Parent terms: is a presynaptic endocytosis; part of synaptic vesicle recycling
Child terms with annotated genes: synaptic vesicle budding from presynaptic endocytic zone membrane (4); synaptic vesicle uncoating (2)
